Disease: Autosomal recessive cutis laxa type 1
Species: Homo sapiens
Database: Orphanet rare diseases and associated genes
Description: A generalized connective tissue disorder characterized by the association of wrinkled, redundant and sagging inelastic skin with severe systemic manifestations (lung atelectesias and emphysema, vascular anomalies, and gastrointestinal and genitourinary tract diverticuli).
Identifier: ORPHA:90349
Parent terms: is a Cutis laxa; is a Rare genetic vascular disease

Associated genes (3):
- EFEMP2 (EGF-like fibulin extracellular matrix protein 2): disease-causing germline mutation(s), PMID:16685658 PMID:19664000
- FBLN5 (fibulin 5): disease-causing germline mutation(s), PMID:22829427
- LTBP1 (latent transforming growth factor beta binding protein 1): disease-causing germline mutation(s), PMID:33991472
